Disease: spondyloepiphyseal dysplasia Maroteaux type
Species: Xenopus tropicalis
Database: Alliance of Genome Resources disease annotations
Description: An osteochondrodysplasia characterized by dysplastic epiphyses, short stature appearing in infancy, short neck, short and stubby hands and feet, platyspondyly, severe brachydactyly, and pelvic abnormalities that has material basis in heterozygous mutation in the TRPV4 gene on chromosome 12q24.11.
Identifier: DOID:0111553
Synonyms: pseudo-Morquio syndrome, type 2; SEDM; SED, Maroteaux type; spondyloepiphyseal dysplasia of Maroteaux
Parent terms: is a autosomal dominant disease; is a spondyloepiphyseal dysplasia
Evidence codes: IEA electronic annotation

Associated genes (5):
- LOC100494817 (transient receptor potential cation channel subfamily V member 4): implicated via orthology, IEA based on TRPV4 (Hsa)
- trpv4 (transient receptor potential cation channel, subfamily V, member 4): implicated via orthology, IEA based on TRPV4 (Hsa)
- trpv4l (transient receptor potential cation channel, subfamily V, member 4 like, gene 1): implicated via orthology, IEA based on TRPV4 (Hsa)
- trpv4l.2 (transient receptor potential cation channel, subfamily V, member 4 like, gene 2): implicated via orthology, IEA based on TRPV4 (Hsa)
- trpv4l.3 (transient receptor potential cation channel, subfamily V, member 4 like, gene 3): implicated via orthology, IEA based on TRPV4 (Hsa)
